Organism: Sus scrofa
Source: Gene Ontology annotations
Aspect: biological process
Evidence codes: IEA electronic annotation

Genes annotated directly (3):
- HES1 (hes family bHLH transcription factor 1): involved in, IEA
- HES5 (hes family bHLH transcription factor 5): involved in, IEA
- LGR4 (leucine rich repeat containing G protein-coupled receptor 4): involved in, IEA

Further genes annotated to more specific terms (2):
PKD1, SOX9

GO term: metanephric nephron tubule morphogenesis
The process in which the anatomical structures of a metanephric nephron tubule are generated and organized. A metanephric nephron tubule is an epithelial tube that is part of the metanephric nephron, the functional part of the metanephros.
Identifier: GO:0072282
Parent terms: is a nephron tubule morphogenesis; is a metanephric tubule morphogenesis; part of metanephric nephron tubule development; part of metanephric nephron morphogenesis
Child terms with annotated genes: metanephric distal tubule morphogenesis (1); metanephric nephron tubule formation (1)
